Simian Acquired Immune Deficiency Syndrome_T lymphocyte_GSE4785
Homo sapiens, Harmonizome dataset GEO Signatures of Differentially Expressed Genes for Diseases

Study: GSE4785
Link: http://www.ncbi.nlm.nih.gov/geo/query/acc.cgi?acc=GSE4785
Set type: disease perturbation
Association: gene-disease associations by differential expression of gene following disease perturbation
Measurement: gene expression by microarray

Increased expression (300):
RPUSD3, ETV3, FGD6, DAPK1, FKBP2, TRIM2, MAP6D1, MGST1, COL5A1, CTTN, KRT8, CLN8, TMSB15A, ATXN3, LOC100505570, GUSBP4, LOC286367, BAMBI, LINC02878, CHGB, POLR2L, ZNF512B, USF1, DNAI1, GAS1,
STAG3, ANOS1, C1orf35, ELAC1, SLC35A3, TAF1C, SPSB4, CCDC137, NUFIP1, RPTOR, ITPKA, MYOZ3, SLC16A14, MSH6, CDC34, LOC100507281, GPR62, FAM174B, UBTF, FNTA, RRS1, CD24, DNAAF11, DLX4, RPS12,
SIPA1L2, NUP160, LOC283387, FCGR3B, SPEG, POLR2B, PARM1, NKX3-1, DPP9, AACSP1, MIX23, LOC158402, NPBWR1, WASHC5, EPHA4, STOX1, ACTN2, RSAD2, SERTAD4, PTPN4, DNAJC9, FRK, DKFZP547L112, LRIT2, CDH6,
TRAK2, CHRNA5, LEO1, CHCHD10, CHAC1, GLT8D1, SLC30A3, RNF144B, TRIM25, HSPE1, IRX5, ZBTB45, HOXA5, MAGI1, MEIS2, CHKA, DSG1, JMJD8, ILRUN, B4GALNT1, NAE1, ASCC2, RPLP1, PNO1, RIDA,
PLS3, MB21D2, DISP2, TSHZ3, ZNF785, BTBD9, TXNL4B, ZNF524, EPSTI1, TMSB4Y, S1PR3, DHX36, EFNB2, LRWD1, TUBA3D, ERI2, ZNF670, ZNF511, CNKSR3, NR0B1, EIF2AK2, POLR1E, METTL8, ETS1, SEC23IP,
RDX, NREP, FXN, TP53I3, MDM2, LINC00662, BRI3BP, TLR5, HSPA8, SLC30A7, KCNJ5-AS1, SLC71A3P, NIPAL2, SNHG9, AIM2, CD1D, LOC643733, ZNF174, RPL17, TENT5C, FLJ42627, FBLN1, SLC48A1, CCDC73, FCHO2,
CLDN4, UBE3C, TRMT10A, GPAM, ALKBH8, LMLN, SCN4B, STN1, AHRR, CTTNBP2NL, ARRDC3, LOC100130987, NEXMIF, CASP1, ASXL1, DNALI1, LOC100128988, TPRXL, ELK4, BAIAP2-DT, CNTN4, SOWAHA, MYLK2, AP3B1, JHY,
GPAT3, GDAP1, GTF2H2, DPP6, SLC23A2, SLC7A13, TIMM8A, ZBTB40, SOX30, E2F1, LOC642852, SRRT, CBLC, ALDH3A2, TRAPPC4, FAIM, PPFIBP1, NBN, MLH3, COA8, TSACC, LYPD6B, MT-ND6, SLC16A9, YTHDF1,
LRRC59, GINS3, LRRC43, COX6A2, CLU, DANCR, PRR5, HSPH1, PI4KA, ARL4A, ZNF202, RNF168, NGEF, TRIM44, GCNT3, SNCAIP, GNA11, BTF3P13, LRIG3, DLX1, HOXD13, KIF26A, PPP4R1, HSP90AA1, GINS4,
CBX6, MYBPC3, ATP6V1C2, LINC00355, BSDC1, PSENEN, ELF4, EIF5, MRPL4, PMVK, AGPAT2, ZNG1A, NEGR1-IT1, RBM14, BEND5, SULF1, AKAP1, LOC728353, LOC440864, HMGN1, PLCB2, EBNA1BP2, C12orf42, CALR, CDKL1,
SLC4A8, BPIFB6, ZNF367, LOC100131691, NXF2, SERPINB8, PGAM5, VPREB1, DZIP1, CENATAC, NCOA1, RPS4XP9, SEMA4C, CYP51A1, RPL10, KCNJ12, CCNQ, DGCR8, TMEM185B, U2AF2, CCT3, MRPL24, PRLHR, KCNK7, DCAF4,
HRAS, DDX10, LINC00572, MAT2A, NXT1, EPB41L4A, CDC42BPB, ST7, XPC, ZFP57, HSP90AB1, SERHL2, GSDMD, INPP5K, TIMM44, THSD1, TEAD4, SMARCC1, CCR4, FZD1, IRS1, CXCR6, MIR1-1HG, NTM, WDR43

Decreased expression (300):
ERVH48-1, BHLHE40, SNTA1, RNF32-DT, BCKDHA, LINC00115, LINC00479, ZNF321P, EID2B, DKKL1, PHKB, BOLL, ZSCAN10, RLF, ITGAL, CLDN18, RDM1, EFNA3, EFEMP2, STT3B, EPN1, BCL6, SF3A2, APOC2, LOC147004,
SEZ6, SLC2A4, BNIP3, ABTB3, ZNF581, IQGAP3, AKR1C4, HSD17B8, HECTD3, ZNF277, ZNF436-AS1, UCP2, ZNF34, LOC644656, SPACA9, IRAG2, EEF2, CORO1B, GM2A, EPHX2, LIME1, RUNDC3A, GCHFR, IGFBP2, ZNF548,
RAB4B, PLK1, VEGFA, RECQL, IL2RG, FILIP1L, NRN1, BTBD2, BBS10, TGFBR2, OGN, EGLN1, DDIT4, XAB2, PRAF2, RMI2, DYNLRB2, POLG, TMEM176B, CLXN, SAT1, ZC3H6, ANXA1, SLC25A1, GIMAP4,
TRAM1L1, ZYX, ZBTB6, CD48, RAC2, BCL2L13, ADGRG1, CD40LG, CD3E, PTPN3, ATP8B3, PKMYT1, DCAF15, LPAR4, FAM162A, GNA15, LOC283861, LOC692247, POLM, CD5, TBC1D21, ZNF846, PPP2R5B, ELK1, EPB41L1,
CD69, LOC100131864, YIPF3, SQLE, GPI, AMT, CORIN, PFKFB4, CD1B, NDRG1, PDK1, PCDH7, TMEM134, SPAG7, CCNG1, IL10RA, GNB2, ATN1, NKX3-2, CTHRC1, ANO8, CHMP1B, RASA3, IGLL1, HLA-B,
LDHA, CLK3, RAD51B, IL32, DNM1, ALDOC, UBE2F, LOC439938, UPK3A, OXSM, PARP2, RNF125, SBK1, IFIT1, PCIF1, CAPG, CAPN11, SH3BGRL3, CCDC136, BTN3A2, RNF214, GFI1, SDHAF4, RUSC1, C6orf52,
ACTMAP, ZNF771, RETSAT, HAUS4, PHKA1-AS1, LENEP, NELL2, WSB1, ENO2, RPL30, HK1, TACC3, RHOF, CA11, ABCG1, SERPINB12, TOP6BL, CDT1, ZDHHC8, RHEBL1, DCHS2, JAM3, TTLL9, TDRD9, ANKZF1,
SLC2A3, IGLL3P, TARS1, TAGAP, CD7, PCGF1, PCCB, XPNPEP1, SKAP1, TSNARE1, SPEM1, PPP1R3B, IFT25, GDF9, GPR35, PTP4A2, RNF181, SLC44A2, PFKL, ZNF555, MYO1G, ZNF493, PCDHGA8, MSMO1, CFAP184,
AMPD3, RPL37, LMTK1, TMEM105, EVL, POU2F3, MSH5, MRPL10, LIMS2, KIF2C, LOC100130872, DHCR7, NOBOX, HLA-C, ARHGAP9, CECR2, CNN2, ALDH6A1, TNFSF9, CAPSL, RPL13A, ARSG, PTDSS1, AIP, PDLIM1,
VEGFB, GBE1, UBA7, ZNF830, HMGCS1, RAD23A, WT1, ZNF580, LENG8, DDAH2, ATP5F1D, TOB1, GNG2, MAL, LYSMD1, PPP1R18, HLA-E, EFNA4, ZNF484, ZEB1-AS1, UBE2H, SART1, NRM, POLR1D, TRAC,
MPND, TRAV8-3, LGMN, RPL36, LOC283112, GOLGA2, CEP57, IL3, KDELR1, PGLS, BNIP3L, CD52, AAK1, ZFP36L2, PARS2, APOLD1, CD1C, NARF, JAK1, FLOT2, PURB, CTBS, CLK4, PON3, LYPD3,
BRD8, APH1A, SLC22A16, TIGD1, LOC399716, URB1-DT, EFEMP1, RAB33A, SYCE2, ZNF862, RPS15A, IRF6, CDKN1C, ECH1, PILRA, SLC5A9, QTGAL, ALDOA, PRSS55, LAMC1, YEATS2, TAOK3, RPL29, ABLIM1, ACSS2
